Organism: Homo sapiens
Source: Harmonizome dataset TISSUES Text-mining Tissue Protein Expression Evidence Scores (part 1 of 2)
Set type: tissue
Association: protein-tissue associations from automated text-mining of biomedical literature
Measurement: association by text-mining

Genes (4674):
BGLAP, ALPL, ALPP, ALPG, PTH, RUNX2, BMP2, TNFRSF11B, ACP3, SPP1, TNFSF11, CTSK, SP7, SOST, IBSP, PTHLH, CALCA, IGF1, NFATC1, NOTCH1, TGFB1, BMP7, SPARC, CALCR, IHH,
MMP13, COL1A1, BMP4, FGF23, ACAN, MSX2, DKK1, IL6, VDR, SOX9, COL1A2, LRP5, FGFR3, DLX5, FN1, FGF2, TNF, FOS, COL2A1, ESR1, FGFR2, PHEX, IL1B, NOG, CD34,
MMP9, DCSTAMP, BMP3, TP53, BMP6, PTH1R, INS, SEBOX, CDC73, CD44, NFAT5, MGAM, TCIRG1, CRP, MEPE, ALB, JUN, TNFRSF11A, CSF1R, CD68, EXT2, AKT1, PTGS2, COL10A1, LEP,
IL1A, CLCN7, MMP2, TRAF6, THY1, IGFBP3, FGF1, BGN, WNT3A, OSCAR, MMP1, NF1, SHH, VEGFA, CASP3, MGP, SRC, ACP5, DCN, LAX1, PPARG, DNAH8, FANCL, OGN, EXT1,
GJA1, FGFR1, PCNA, CASR, IGFBP5, NCOA1, VCL, CA2, BCS1L, MMP3, MSX1, PTCH1, NELL1, CXCL12, MSLNL, HBA2, ATF4, CSF1, TWIST1, SH3BP2, GDF5, FDPS, OMD, SMUG1, ESR2,
PGRMC1, MITF, CFL1, NANS, HBA1, BAX, FAM120A, NT5M, SMAD5, TGFB2, TAC1, TIMP1, ASRGL1, NF2, MAPK14, SHOX, IL11, PTN, KL, LRP6, SLC7A11, TGFB3, AR, POSTN, PSMC6,
ENO2, ATP12A, ATP4A, TYROBP, COMP, ALX4, MDM2, CSN1S1, CTSS, OSTM1, PDGFB, CDH11, CYP27B1, BMP1, FMOD, ZNF384, TNC, MCAM, GDF2, MAPK8, TSPO, WNT5A, CCND1, MUL1, CTNNBIP1,
DSPP, BMPR2, CCN2, CNMD, CREB1, SMURF1, MNX1, HOXA2, SFRP1, BMPR1A, SQSTM1, GJB6, BMP5, FGF8, DLX3, CST7, MYOD1, F8, CSF2, WNT10B, SOD2, POMC, AHSG, GLB1, F2,
PTGER4, SATB2, SGO1, KNTC1, HEBP1, WNT1, CDH2, TMEM54, MMD, DLX6, ENPP1, FOSL1, COL6A1, CCL2, ADAMTS5, OCSTAMP, SOX2, FRZB, IFITM5, NES, NANOG, CKAP2, SMAD4, SMAD6, GSN,
HNF4A, NPS, AMELY, AMELX, ATP6V0A2, ATP6V0A1, HIF1A, GLI1, CD4, PAX3, AMIGO2, MMP14, LOX, ITGA2, CDKN1A, IGF2, ACE, GNAS, NPPC, NGF, AMER1, PSMA7, ITGAV, CCL3, OSM,
IL1RN, AXIN2, SOX5, SMAD2, MMP8, FLT1, IGFBP6, KNG1, IGFBP2, TIMP2, IGFBP4, EDN1, TNFSF10, CA10, GHR, ANXA5, WRNIP1, HAND2, TF, EWSR1, ADAMTS4, GPNMB, NPY, NR3C1, HYLS1,
IGF1R, TNFRSF1B, CTSB, EFNB2, GLI3, FOXD3, BMP2K, CDKN2A, PLG, TGFBR2, GH1, VAV3, CBL, ICAM1, NOCT, ITGAM, VCAM1, DNTT, CHRD, CAMP, KLF10, RB1, HOXD13, GALNT3, TXLNG,
ITGB3, COL11A2P1, MAPK3, TRPV1, MTOR, SOX6, ANKLE1, GLI2, NOS3, ACVR1, ASPSCR1, PLAT, SHBG, CTSL, ANKH, GAPDH, CD79A, RALA, CAT, CCN1, AMBN, MEN1, GFAP, MATN3, EDA,
FLNA, PRRC2A, STAT3, B2M, COL11A2, SMAD3, CALM1, LYZ, CEMP1, VCAN, ID1, FGF4, CALM3, LEF1, CALM2, PRG4, UBE2K, PXN, GC, PAX1, MCM8, PAX9, GDF10, PRKAR1A, LMNA,
EPHB4, MYOG, CNOT8, SMAD9, PLAU, DKK2, ADAMTS3, IGFBP1, TNFRSF1A, ITGB1, KLK3, P2RX7, CASP8, SRCIN1, SST, SYP, SALL4, SIX1, SEMA3A, ATP6V0D2, GNRH1, TGFBR1, COL9A1, HHAT, OAF,
SFRP2, CCR1, ATM, TWIST2, VWF, GHRH, ANGPT1, EGFR, HOXB1, SRY, GUSB, SMAD7, FGF9, ALAD, KDR, NFKBIA, IRF6, FOXI1, SMO, TLR4, RUNX1, CA6, ADCY2, EIF2AK3, COPG1,
IL17A, RAC1, CLEC4D, CDK2, FUS, GDF6, PPT1, TRPS1, RAC3, RPS6KB2, FLNB, JAG1, MET, SLC25A29, HRAS, EDNRA, MYH6, FGF3, VIP, FBN1, WWTR1, MIR4315-2, MIR4315-1, CARD16, MATK,
PRL, CEBPD, STAT1, HMOX1, KHDRBS3, SFRP4, ACTB, AFP, PTPN12, PTGS1, TERT, CFD, PTPN11, SIGLEC15, HDAC9, CLEC2D, BDNF, ACTG1, HDAC4, FOSB, CAPN15, THAP1, TMEM119, NCAM1, LPL,
NFATC2, CASP9, TFE3, CEBPZ, CSK, H4C13, H4C16, PHF20, PRKN, TBX1, RET, EFNB1, MATN1, PROM1, H4C3, H4C2, H4C1, H4C6, H4C5, H4C4, H4C12, H4C11, H4C9, H4C8, H4C15,
H4C14, MBTPS1, GSK3B, LEPR, SLC5A7, FGF7, ASPN, HOXA1, INSR, CDK4, COPA, IFT80, EYA1, CTSC, MECOM, NGFR, GREM2, B3GAT1, EXTL2, HTRA1, CARD17P, NACA3P, WNT7B, GALNS, TARS1,
IAPP, FABP4, GDF7, LTA, WIF1, S100G, BARX1, PITX1, GOT2, ARPP21, SLC26A2, LTBP3, FASLG, PIGY, EGR1, BCKDHA, MRAP, WNT9A, SOX10, SDC2, TH, BCL2L11, SETD1A, ANXA2, S100B,
CRTAP, SLC9B2, RUNX3, MSTN, HSPG2, SIX4, MBD5, F3, CHEK1, PHC2, LTBP2, FTH1, CCR5, FST, LTF, TES, ACHE, HOXC8, FBN2, KAT2B, PLCL1, JUND, COL9A2, IL6R, IL4,
PAX6, PRSS21, SIRT1, SYK, MB, HEY1, FZD1, CXCL8, TCF4, IVD, ITGA5, EMC3, ZMPSTE24, SDC3, APOE, PARP1, PITX2, MAFB, ALK, EVC2, MYF5, PIK3C2A, E2F4, GPR68, COL3A1,
PKDCC, FTL, B4GALT5, ADAM8, GPX1, DDR2, PTPRD, LDLR, FGF18, SNX10, HOXD11, DECR1, GAB2, NOTCH2NLA, WNT16, FOXO1, TRH, PAX7, IRS1, TBCA, ID2, NOTCH2, RAP1A, SHOX2, HOXA3,
SERPINH1, PHOX2A, GBA1, MATN4, DLL1, CD99, CYP24A1, FAM20C, GFER, ARID1B, BCL2L1, TRPV5, PTGES, TCOF1, PDGFRB, H3-3B, H3-3A, JAK2, CEBPB, GHRL, OTX2, CD38, MPO, PGF, PDLIM7,
COL11A1, LUM, PAPPA, MRPL49, CCN4, TRPC4AP, EVC, SBDS, RICTOR, OSTN, CDC42, CDK6, TIMP3, SVEP1, WIPF2, PAX2, NPR2, PER1, CST3, GJC1, CHAT, PTPRC, ADAM12, TGM2, PTER,
DLK1, LCTL, BMPR1B, TRPV4, DYNC2H1, NRP1, CCNB1, SLA2, LIF, PKM, A1BG, CD163, SOSTDC1, DMP1, PGR, THBS2, HMGB1, CTTN, PMP22, TREM2, PROS1, TNMD, GPX4, IL3, HOXB2,
PTGDS, PTPN3, CTNNB1, MLX, GPRC6A, KIF21A, HOXA13, TRPV6, USP6, PTPRO, RAMP1, PRELP, UBA52, H2AX, AVP, HSPA4, MMP7, SLC20A1, PDGFRA, PLOD1, H3-7, HACD1, PDPN, SERPINC1, VCP,
LIFR, ADM, F5, CCN3, TWSG1, ERBB2, GPX5, NACA, CDH1, MPIG6B, MAEA, SLC17A5, OSR2, ALX3, CXCR4, LCK, P3H1, NEUROG1, SLC20A2, GGT1, MDK, WDR5, CHD9, GDNF, HOXB4,
ISL1, TLR2, SRPX2, XPNPEP1, CD19, IL10, PIDD1, LEO1, MMP25, ANKLE2, SIK1, SLC51A, G6PD, ACVR2A, FLI1, FAT1, SPP2, GAP43, SOX3, MATN2, CCR2, IL34, IARS1, TFRC, GOT1,
PTEN, LARS1, KMT2A, FAM3C, FGFR4, FGF10, SERPINE1, F9, PLA2G1B, SELENOH, CDKN1C, FRS2, MTHFR, IL18, MEF2C, FUT2, RNASEH2A, FOXI2, CAV1, IMPA1, CDK1, TFAP2A, PDYN, EMP1, MTDH,
HOXD12, TACR1, MYH3, SPTA1, TG, TTR, FUT4, LTBP1, HIVEP3, PHOSPHO1, WRN, HAS2, CAPNS1, DMD, HSD11B2, FHL2, HAND1, AGER, RPL13A, TBX15, SRR, MBP, PER2, KIF3A, MMP12,
CCL13, VWC2L, MKI67, KITLG, RECQL4, ARL2BP, CD9, CTPS1, ENAM, ADGRV1, LGALS4, NAPG, ESRRA, GCG, CCL5, FOXC1, NUMB, PTK2B, FLVCR2, P2RY2, CXCL5, ADAM19, EYA2, INSL3, CYGB,
DBH, NOX4, IL7, NPNT, DAXX, MRC2, TYRO3, SDC1, HPSE, GSTA1, ETS1, ANXA2R, KREMEN2, PTS, ADIPOR1, TNNT2, IDH1, CTSD, THBS1, GSTA4, CNTF, GSTA2, PPA1, GREM1, DNM2,
WDFY2, HAS1, CALCRL, GAS6, DYSF, AOPEP, TGFBI, CNR1, GSTA3, REN, PLK1, STC1, RBBP9, IDS, NPPA, PRKG2, NOVA2, JUNB, CD6, HMGA2, GAL, CREB3L1, MMP10, BIRC5, IFT122,
TPM1, AHR, MAP2, TRIM47, F2R, HDAC1, ALCAM, FLT3, CXCL1, WNT11, SEMA4D, NDUFAB1, PDE4A, EZR, HTR1B, IFNB1, EPYC, THPO, COPS3, ATP11A, GGT2P, SDF4, XPO4, MYBL2, CALB1,
CLEC2B, CUL1, KRT7, HSD11B1, PNOC, TFEC, TOE1, SIRPA, CXCL10, NTF3, NOX1, WNT5B, NPR1, ROR2, ERBB3, KLHL4, SERPINF2, SETDB1, RUNX1T1, RHOU, MPZ, LMBR1, CD80, S1PR2, HOXD4,
PAPSS2, FOXO4, EMD, ADO, FKBP11, AKR1B1, SRMS, EPHA4, COL9A3, S100A4, ILK, CFAP74, CBS, PIN1, ACKR5, MYCN, SPNS2, MFF, GATA4, ERAS, BOC, RGN, CP, ERCC6, GRB2,
RELB, RELA, DOCK5, HDAC3, NBPF1, PDXK, LBR, IFITM2, TYRP1, ITGA4, ECM1, GTF2B, RXRA, LGALS1, BTK, SP6, ATP6V1A, KLF4, NAMPT, HOPX, CLEC3A, SLC2A1, MAPT, DICER1, SIX2,
CTF1, EPHB3, MYF6, BAMBI, XBP1, PER3, COL24A1, MIB1, BCL2, SETD2, EPHA2, EBF1, PPARA, CLEC3B, ADIG, XYLT2, WT1, MAP2K3, IL2, PRRX1, NOS2, HSP90AA1, RAC2, AMD1, IFNA1,
MIA, LGALS3, MARS1, BAG1, CITED2, NDUFB8, KRT8, MIR17, GUCY2C, ROBO3, ZFPM1, COL5A1, TFEB, SDHB, OSMR, CHN2, PNMA2, CPN1, TSHR, NUCLEOLIN, SLA, WDR20, HGF, NT5E, LCORL,
FOXC2, B4GALNT2, PLAA, CANX, SCN10A, TPRG1L, IL1R1, GCM2, MAF, TNFRSF12A, DKK3, SOS1, RARS1, IDH2, MESP1, WWP1, SERPINF1, CREBBP, CLEC10A, NLK, CALD1, KREMEN1, CDKN1B, BSG, VANGL2,
BAG2, SCX, PANX3, SH3BP5, PATE1, LECT2, GADD45A, PKD1, RXYLT1, AXIN1, ITGB8, OR10K2, COL18A1, CYCS, PFN2, BCHE, TSPAN18, DRG2, TTN, GHSR, LAMA2, EBF2, CD86, ITGB6, UBIAD1,
BMI1, DCXR, KRT5, KRT19, CX3CR1, NPR3, XRCC6, MYH8, EXTL1, PDIA3, F7, MRGPRD, FBXO17, ZC3H12D, RXFP2, RGS2, CSF3, NFIC, HHIPL2, SMURF2, TRAPPC9, TERF1, SMARCA4, SNX9, FGD1,
PHLDA2, CREB5, EDDM3A, ODC1, ID3, MIF, TBX5, WNT3, UST, USHBP1, CPVL, DNAJC15, FOXN3, FOXP2, HDAC6, ADRB2, PKIG, NCF4, DLX1, MAPK9, ADAMTS1, IGSF10, C8orf33, MYD88, ARL5C,
WNT7A, TEF, GRHL3, ITGB7, FOXM1, ACTA1, TMEM64, TMEM243, HMGCR, MT1A, GPANK1, ACVR1B, UBA5, ULK1, POU4F1, RNF25, SERPINB3, GAN, RBFOX3, PCOLCE, ITLN1, DCX, PERP, BMP8A, ADAM10,
DAND5, HLA-DMA, YY1, MECP2, PPP1R12A, CYREN, LIG3, NDUFS2, SP9, NAT10, WLS, GDF15, SLC34A3, ADAM9, FZD9, EAPP, TRIM37, GPI, GIT1, PML, CD47, OR4F29, SMIM21, GOLM2, B3GALT2,
GPATCH1, TIPARP, NFIX, SKP1, OPLAH, PRSS50, VHL, NUTM1, ANXA7, CACNA1F, ATF3, GET4, KAZALD1, EGFL6, SLC18A3, HES1, ELAVL3, PTBP2, OTULINL, MLXIPL, HBD, CRLF1, TDP1, ZFYVE16, ETV3,
VIM, MEOX1, VGLL2, ABCG2, ZNF407, TSC22D3, MYBPC1, GPR55, OPA1, MME, F2RL1, HLA-C, SDHD, TOP1, NAA20, SOCS3, NOTCH4, TLE5, ERBB4, NFATC4, VEGFC, CSNK1A1L, PLCD4, JMJD6, NAA40,
SIRAL2, GOLPH3, IRS2, ASB12, GNA11, LST1, FRY, CAMK2B, MESD, PAX5, AKR7A2, ARID4A, AKT2, CHAD, ATXN3, MIR31, CXCL2, CCDC170, PLEKHO1, TSPAN7, NAA60, CAMK2G, TOB2, EXTL3, PRTN3,
NLE1, TAF8, EN1, IKBKB, CXCL14, LOXL2, BMP8B, SARS1, ARHGEF16, AIF1, KRT14, PDZD7, CPED1, MYC, BECN1, S100A9, ALX1, HECTD1, ADCK2, REXO2, SOCS2, NPTXR, RSPO2, TNFSF13B, POLR2I,
LPAR4, TOB1, JDP2, MFAP2, XYLT1, KLHL27, MIR93, AVPR2, SHF, ITGB2, ATP2B1, HIVEP2, RETN, SZRD1, LRRC17, NET1, ENG, MYEF2, P2RX3, GNA15, BBS2, NHERF1, TANK, CHGA, COL6A3,
HSPD1, DYM, TPR, IGLL5, PPIB, DVL2, DSEL, CD33, PGM1, TRPM7, SEMA3D, STAT5B, PRKD1, KRAS, TUBA1A, TLX1, CDH4, ELF4, MED1, ADA, POLR2E, RBPJ, NMS, TBX22, EFNA2,
IRF8, ANGPT2, ZHX2, ELANE, HTR1F, PRR4, HSF2, RBL2, CTR9, SECISBP2, CS, CHN1, THBS3, FOXH1, NOTCH3, CD59, KCTD5, ITGA2B, HFE, RAB23, PSG5, DPYSL5, TCF7, ATF2, ITGB4,
RGS12, SINHCAF, ERCC6L, ARHGEF1, ATF6, TLN1, DSC3, RPS6KB1, ARSL, HMOX2, HOXD10, ANKRD11, RDH11, KRT86, RDX, PBX1, CXCL13, MAP4, FLT4, GJB1, WRAP73, CADM1, CSN3, EDARADD, MED12,
MRI1, TMEM135, PLS1, FCF1, ACVR2B, HPR, FHL1, TRAM2, CCR3, GIPR, DPP4, XIAP, OTX1, NRTN, HSPA9, FOXP3, RPTOR, SCUBE3, PAX8, NMU, CDH5, PDSS1, RECK, NKD2, RPS19BP1,
PODXL2, CCL15, NCS1, FKTN, ARHGAP28, FSCN1, CD40, CHRFAM7A, CD82, LOXL4, HBB, SEMA5A, TBX3, CNTD1, USH2A, SLC67A1, CRABP1, EGR2, SIX5, PTCH2, ALLC, CHD7, COG2, GRIN2B, LIN28A,
MORF4, COLEC12, PPY, THRA, TMCO1, TBC1D25, AREG, GADD45B, STC2, FSHR, DNPH1, TNFRSF6B, JAML, MCRIP2, RAB3D, CD63, ANO5, EMILIN3, CHI3L1, TIMM10B, TMCC1, ANO1, ADAM17, CACNG4, HOXA10,
OS9, NME1-NME2, SLC6A6, PRELID3B, ANOS1, CYP26B1, IL11RA, ZNF281, ATF7, UROD, SIX3, NR1I2, FOSL2, RBMS3, IFI16, HAS3, TNS1, OPRM1, TBX18, SULT2A1, TBX2, PSMA2, PLCG2, VEGFB, ALOX5,
EFEMP1, TPH1, WNT10A, HAPLN1, MMP11, INPP5D, LEMD3, RXRB, TAFAZZIN, LDLRAD4, ATP6V0D1, ANGPTL4, PPIP5K1, OR10T2, MRE11, TMEM11, DHFR, DCT, MSN, MAP3K7, S100A6, NEUROD1, FGF21, WHRN, DNMT3B,
PRKDC, RIMS2, HOXB9, TAL1, JPT1, AP2A2, RXFP1, PDGFC, TNFRSF14, FBL, CALB2, LOXL1, TRAF3, MIB2, STUB1, DCAF6, WNT2B, FUZ, TNKS, CXCR2, MAPK1, SPRY1, UNC45B, FZD8, NXT1,
FGF6, NPPB, ITGAL, IFT88, ABCB1, IL13, SKIC8, KNL1, DRAM1, NEK8, SLC39A1, HOXC9, TLR9, TSKU, APP, CXCR3, SLC23A2, PRIMA1, IL33, SIM2, HM13, TEAD2, TNXA, PLOD2, TRIP12,
TNXB, AXL, CRH, SNAI2, ZNF467, FASN, REL, CNBP, ERCC8, EMX2, SEC23A, ERLEC1, RGMB, GRIN3B, ATG7, ZNF675, NDUFS4, PART1, GAST, FMR1, IDUA, SS18, ADAMTS9, ENO1, KCNMA1,
CDC25C, SHKBP1, PLK2, NME2, DDIT3, SPG7, NDST1, DLX4, ARID3A, MMUT, MESP2, GALNT5, RAG2, ERN1, TAB1, CNR2, TSC2, DHX9, SPHK1, CYLD, ATP6AP1, CNOT2, C3, NCOA2, PTGIR,
CFAP100, BCL6, RIC8A, POR, CD5, ACOT7, COL4A1, PLOD3, CNOT7, GPC3, BCO1, SLCO5A1, FICD, TNS3, ATRIP, CREM, PTK2, CSF2RA, GLS2, HMX3, PDE4DIP, JAG2, SEM1, NR4A3, ECEL1,
IGLV2-8, USP1, CDC34, IFNGR1, UCMA, WNT4, PTPA, LXN, SKI, PGK1, AKT1S1, MTR, SMPD3, ENDOG, DYNC2I1, LY96, EPO, CCN6, CST5, DVL1, DUSP2, TAP1, LSS, SPSB1, IFNG,
CLEC2A, PEX7, CHKA, CTXN1, GCDH, DYNC1I1, FOLH1, NRAS, EPHB1, FBXL12, THBS4, USO1, ETV4, CCL20, NRP2, DRC8, BTBD16, HOXC6, CRISPLD2, P2RX2, FZD5, SLC6A4, CAPN3, KRT18, CHRDL2,
CD40LG, SUGP1, NFE2L2, GP2, SPRY2, MX1, BMX, CCL7, MIER1, MIOS, ST20, NOS1, CNTFR, NDN, AMH, LSR, ALPI, NKX3-2, FBXO44, MST1, CORT, PARP3, ATIC, ESM1, EDNRB,
RHOB, CCL8, XAGE2, STS, PPP3CA, MED20, ENPP4, CXCR5, APLNR, MARK3, STAT6, THEM4, SCARB1, THUMPD1, COL5A3, CYP4V2, PRKRA, RHD, ELAVL1, RAD51, TNFRSF10B, POT1, FURIN, XRN1, CHRNA4,
ROCK1, FGFRL1, RTN4R, G3BP1, RDM1, MTAP, BCCIP, THRSP, TFPI2, ECT2, ROCK1P1, EIF2S1, MAP3K5, COL13A1, ITGA11, ZNF43, POLI, PDE7B, MIR145, GNRH2, RTN4RL2, TOMM34, SEMG1, SP1, TMBIM6,
PDCD5, ARHGAP31, TIA1, C8A, PPP1R15A, TYMS, ZNF395, MPZL1, CENPC, ESS2, GYG2, POM121L7P, HMGN5, PABPC1, APAF1, FADD, ITM2A, TCF25, ITGA6, ANPEP, CDO1, P3H2, JUP, TFAP4, USF1,
TSPAN1, COPB2, JAK1, PTGFRN, SPATA13, SH3D19, MTBP, DDX19B, ZNF253, MMP16, DCP1A, GSTM4, CIITA, CENPV, PHC3, EIF4E, CHRNA1, NR0B1, AMFR, NPTX2, SLC10A6, IGHV3-30, HPX, RNF185, LDB3,
HPRT1, DUX4L6, MDM4, FZD10, CASP7, KCNN1, DUX4L8, LOXL3, TDRD3, SKP2, KCNN2, ADRA1B, MRM2, H2BC26, H2BC18, PRR11, H2BC9, H2BC5, IMPDH2, TOMM20, GGPS1, H2BC1, IRX5, KCNN3, MUSK,
E2F1, FTSJ3, CREBZF, H2BC7, H2BC4, CDON, FPGS, GSTT2, RAD52, DDX42, GSTT2B, RB1CC1, MCRS1, PLCB4, SERPINE2, SEC14L1, TNFRSF10A, SYNCRIP, CHRNE, LAMC1, TXN, NIBAN2, SLC25A37, STAT2, TNK2,
HSP90B1, RPSA, BLOC1S4, RBM42, CHERP, ARPC1A, TSPAN4, SIM1, RASSF3, WRAP53, ARFIP1, RNASEL, KLRK1, HELLS, RASA1, DDX6, SH2D1B, CA9, HRH1, FBLN5, PDE1C, DCK, AP2B1, SERPINB2, ETF1,
VSIR, SSBP1, USP10, RPA2, YBX1, SCG3, TYK2, APLP2, NABP2, MED19, GLMP, NEUROG2, RASD1, P4HB, RAD51C, ADRB1, ADORA1, CENPB, MAP3K14, SUGT1, GNAI3, SGCD, SUPT3H, DCP2, RPL26L1,
MGAT5, SLC10A3, CCNG1, KANK2, B3GNT6, TKTL1, GATD3, RIGI, BTN3A3, RGS8, SNHG12, CD177, GAK, SLC10A4, LHFPL6, RLIM, MTMR12, RCE1, SSX1, PLPP2, TUG1, ARHGAP25, HINT1, SERPINB10, LAMC2,
NID1, MIR32, MED14, TIAL1, EPHA3, CD226, BCKDHB, HSPA1B, MICB, LYN, VAMP4, CAMK2N1, ULK3, AURKB, PCCA, IPO8, TNFAIP1, SNIP1, MYO5A, TP53AIP1, RPS3, ITGA3, GPR176, LAMB2, BTN3A2,
SLC40A1, CDC25B, TARDBP, PRDX5, CGB7, POLR3F, CGB5, EDEM3, KDM4D, UBE2M, IRF1, STAG2, PLXDC1, LSM14A, GGH, UNC50, RAB6C, TKTL2, PIGF, MED31, AGAP2, PDZD4, MMRN2, SCG2, ETV1,
CGB3, AKAP12, MT4, CGB8, MED4, MAP1LC3B, WIZ, MAP1LC3C, ARHGEF3, CENPS, MVP, INHBE, GMNN, RPS5, CDC25A, DSG2, TRIM24, HSF1, EIF4G1, INTS5, ZNF668, SSPN, DEFB105B, LSM14B, ROCK2,
SKA2, RAD17, PRMT6, SSTR5, SAMD4A, RPIA, IRX1, TEN1, EZH2, APOL6, KCMF1, MAZ, SLC1A3, ING2, CKM, HYAL3, BBC3, IFIT1, DYRK1B, PRPS1L1, ANGPTL7, SUCLG2, PTCD3, TMEM161A, FTSJ1,
DDIT4, BUB1B, NFATC2IP, NEK11, ZMYM3, SRPX, CAPRIN1, AIFM1, TMSB4X, LPAR5, CLU, CABLES1, EIF2AK4, CEP63, HGS, MIR133B, STOX1, PPP1R26, RASSF5, GNPDA1, ATP6V0B, SERPINB1, CDC20, PLCB1, RPL23,
CD248, TUFT1, USP7, LPAR3, HBEGF, GNAQ, BAIAP2L1, PRPS1, DHRSX, FGF17, RAPSN, TBX4, STX6, MMP26, SSX4, SSX4B, APRT, ECD, PTK7, HSPA1A, MIR100, DDB2, CALR, STOML2, RPL7P32,
RPL26, LAMA4, TTC28, EIF3CL, PSMD10, RRAS2, SRSF1, CMC1, HPD, PDE7A, MLNR, DVL3, FOXR1, KRT75, PVR, UBA3, ACTR1A, LAMB3, BRCA1, ZIC1, KIF25, SLC10A7, COQ4, FGF13, EIF4EBP3,
SLC10A5, CASC3, MMRN1, TUBG2, C19orf48P, PEF1, TRIO, PIH1D1, ADGRE5, RPS16, MAP2K1, FXYD1, TMC6, E2F3, RBBP6, ITGA7, KLRC3, ACOT1, CNTLN, NFYB, EML2, GYG1, HSD17B4, PHB1, MX2,
EYA4, COQ6, RPL7A, MBD3, SGCA, TIMM44, HYAL4, TK1, TNFRSF10C, EEF1A1P6, ZBP1, CENPA, SFRP5, ATG5, CNTN2, PLD2, PAWR, CSAG1, MEGF6, METAP2, MTA2, UAP1, RNF31, DHX36, SUN1,
KIF5B, UPF2, PDE1A, CLSPN, PBK, PI4KA, ITGBL1, IRX4, WDR45, DSP, CCND2, G3BP2, KIZ, SCARB2, MRFAP1, NEK2, MIR130B, HLA-B, ROS1, ISG20, DET1, BCL3, IFT38, KDM1A, EIF3C,
APOB, PRAME, AGO2, FGFR1OP2, FIGNL1, MT1E, VSTM1, TRMU, CCND3, CDT1, LIPI, FAXDC2, HIPK2, WEE1, TLE1, KCNMB3, SRP9P1, SRP9, FBLIM1, TMSB15A, KCNA5, SLC1A1, FADS1, IFIT2, PTCD1,
LRTM1, HNRNPA1, XRCC2, DGUOK, MYOCD, STYK1, LAMTOR1, SLC1A2, NPAT, PRELID1, CEACAM1, THRAP3, WDR48, MPG, UHRF2, DACH1, ING3, TNNI2, VAMP8, NT5C2, PRDM5, TRIM5, XPR1, ARHGAP24, ZNF77,
CETP, WASF2, PNPLA4, MMP17, RING1, ARHGDIA, LRCH1, ATP2C1, AP2A1, NFIL3, CTSG, RAB27A, EIF4A3, EIF2AK1, BARHL1, BAG6, RNF17, VAMP7, ARPC5L, P4HA1, TNFAIP3, TLCD3A, FGF19, SUMO1, PACSIN3,
MPEG1, FKBP7, PRAF2, GOLPH3L, NUDT21, FKBP9, DPYSL3, E2F6, PDE3A, TP53BP2, ARIH2, MAD1L1, SREBF1, METAP1, PDE4B, CDK9, ADGRG1, SPATS2L, TRIM28, FKBP6, CILP, AQP1, PON2, NPM1, NELFA,
ATG14, GEMIN5, CCKBR, FKBP10, PPRC1, FERMT2, XAF1, XAGE1B, LAMA5, CXCL6, RBM3, CREB3L3, YWHAG, ARG2, ODAPH, CDK7, EPC2, TRIM44, FKBP3, STN1, TIAM1, ING1, GPR15, MFN1, MGST1,
WASF1, BRINP3, SMARCB1, GRIN2D, MSC, TMPO, PID1, CASP8AP2, KIF2C, CPXCR1, TENM2, CLTCL1, PLXND1, MTF1, NME1, MRAS, MRGBP, MAG, ALDH1A2, PLEKHG6, ABCC3, NFIB, ING4, EDN3, ZRANB2,
GCA, CAMK1D, CHURC1, MIR192, MIR214, PAGE1, DPH1, NNAT, NFIA, ARRB1, CBX8, PHB2, PLA2G2A, BUB1, EIF4EBP1, RPLP1, CNP, HIC1, MDC1, SH2D3C, WFDC1, CDKN2B, KIF11, ZBTB7A, PCDH8,
SHARPIN, TGFA, RHAG, GSC, NR4A2, SLC49A4, PAFAH1B2, NAP1L4, PTPRG, DGCR8, ARHGEF10, DDB1, EPS15, PRICKLE1, CREB3L2, EPHB2, ABCA1, HLTF, NMB, TCAP, SLC25A16, HS6ST3, KISS1, CSAG3, CSAG2

Gene list: bone
The hard form of connective tissue that constitutes the majority of the skeleton of most vertebrates; it consists of an organic component (the cells and matrix) and an inorganic, or mineral, component; the matrix contains a framework of collagenous fibers and is impregnated with the mineral component, chiefly calcium phosphate (85 per cent) and calcium carbonate (10 per cent), which imparts the quality of rigidity to bone. (BRENDA Tissue and Enzyme Source Ontology, BTO_0000140)
